Gene set: Bone marrow_CT2_lympho-myeloid progenitor cell
Species: Homo sapiens
Database: Harmonizome dataset HuBMAP ASCT+B Annotations
Link: http://purl.obolibrary.org/obo/CL_0000936
Set type: cell type
Association: gene-cell type associations from curated genetic association studies
Measurement: association by various assays and literature curation

Genes (13):
- IL2RG (interleukin 2 receptor subunit gamma)
- SOX4 (SRY-box transcription factor 4)
- FCGR3B (Fc gamma receptor IIIb)
- SYK (spleen associated tyrosine kinase)
- CD38 (CD38 molecule)
- BCL11A (BCL11 transcription factor A)
- JCHAIN (joining chain of multimeric IgA and IgM)
- CD34 (CD34 molecule)
- NCAM1 (neural cell adhesion molecule 1)
- GYPA (glycophorin A (MNS blood group))
- CD14 (CD14 molecule)
- CD2 (CD2 molecule)
- CD19 (CD19 molecule)
